Organism: Bos taurus
Source: Gene Ontology annotations
Aspect: biological process
Evidence codes: IBA biological aspect of ancestor; IEA electronic annotation; ISS sequence or structural similarity

Genes annotated directly (5):
- CPLX1 (complexin 1): involved in, IBA
- CPLX2 (complexin 2): involved in, IBA; IEA
- CPLX3 (complexin 3): involved in, IBA; IEA
- CPLX4 (complexin 4): involved in, IBA
- RAB3A (RAB3A, member RAS oncogene family): involved in, ISS

Further genes annotated to more specific terms (4):
RPH3A, RPH3AL, SYT1, SYT8

GO term: regulation of synaptic vesicle fusion to presynaptic active zone membrane
Any process that modulates the frequency, rate or extent of synaptic vesicle fusion to the presynaptic membrane.
Identifier: GO:0031630
Synonyms: regulation of synaptic vesicle fusion to pre-synaptic membrane; regulation of synaptic vesicle fusion to presynaptic membrane
Parent terms: is a regulation of vesicle fusion; is a regulation of synaptic vesicle membrane organization
Regulates: regulates synaptic vesicle fusion to presynaptic active zone membrane
Child terms with annotated genes: positive regulation of synaptic vesicle fusion to presynaptic active zone membrane (4)
